Organism: Rattus norvegicus
Source: miEAA, KEGG mature

microRNAs (34):
rno-let-7a-5p, rno-let-7d-5p, rno-miR-1-3p, rno-miR-124-3p, rno-miR-132-3p, rno-miR-133a-5p, rno-miR-139-5p, rno-miR-141-3p, rno-miR-150-5p, rno-miR-181d-3p, rno-miR-193b-3p, rno-miR-200a-3p, rno-miR-203a-3p, rno-miR-206-3p, rno-miR-21-5p, rno-miR-214-3p, rno-miR-24-3p, rno-miR-290, rno-miR-29a-3p, rno-miR-29b-3p, rno-miR-30c-1-3p, rno-miR-30e-5p, rno-miR-320-3p, rno-miR-322-5p, rno-miR-331-3p,
rno-miR-34a-3p, rno-miR-34a-5p, rno-miR-34c-5p, rno-miR-350, rno-miR-378a-3p, rno-miR-384-5p, rno-miR-494-3p, rno-miR-99a-5p, rno-miR-9a-5p

microRNA set: Rap1 signaling pathway
